Organism: Aspergillus nidulans FGSC A4
Source: Gene Ontology annotations
Aspect: biological process
Evidence codes: IEA electronic annotation

Genes annotated directly (1):
- hmt1 (protein HMT1): involved in, IEA

GO term: cadmium ion import into vacuole
The directed movement of cadmium ions into the vacuole.
Identifier: GO:0036249
Parent terms: is a vacuolar transmembrane transport; is a cadmium ion transmembrane transport
